Organism: Homo sapiens
Source: Harmonizome dataset HMDB Metabolites of Enzymes
Set type: metabolite
Association: protein-metabolite associations by manual literature curation
Measurement: association by literature curation

Genes (24):
AKR1B1 G6PC2 ADPGK GALM G6PC1 TREH AGL ENPP1 SI GBA1 HK1 GLB1 HK3 GBA3 GCKR AMY1A GCK HK2 GAA AKR1B10 LCT HKDC1 MGAM GANC

Gene set: Alpha-D-Glucose
D-Glucopyranose having alpha-configuration at the anomeric centre. (Chemical Entities of Biological Interest Ontology, CHEBI_17925)
Link: http://www.hmdb.ca/metabolites/HMDB03345
